# skeletal muscle organ development

Organism: Bos taurus
Source: Gene Ontology annotations
Aspect: biological process
Evidence codes: IBA biological aspect of ancestor; IEA electronic annotation

The progression of a skeletal muscle organ over time from its initial formation to its mature state. A skeletal muscle organ includes the skeletal muscle tissue and its associated connective tissue.

Genes annotated directly (4):
- SCN11A (sodium voltage-gated channel alpha subunit 11): involved in, IEA
- A0ABI0NYG5: involved in, IEA
- FXR1 (FMR1 autosomal homolog 1): involved in, IEA
- DES (desmin): involved in, IBA

Further genes annotated to more specific terms (41):
MEGF10, PPP3CA, FOXL2, CHRND, RTL1, SIX1, FOXP2, RYR1, POPDC1, MSC, CFLAR, CNTNAP1, MYL11, MYH14, CCNT2, MYOZ2, CAV2, BBS5, MEF2C, SIX4, MYF6, ACTN1, TCF21, MYOG, VPS54,
MYOZ1, ACTA2, VRK3, MSTN, MYOD1, COL6A1, ZBTB18, STRA6, ACTA1, LEMD2, DLL1, MYF5, NPHS1, PPP3CB, LOC536229, KLHL40

Identifier: GO:0060538
Parent terms: is a muscle organ development
Child terms with annotated genes: extraocular skeletal muscle development (1); skeletal muscle tissue development (40); diaphragm development (3)
